GO term: regulation of retrograde protein transport, ER to cytosol
Species: Saccharomyces cerevisiae S288C
Database: Gene Ontology annotations
Description: Any process that modulates the frequency, rate or extent of retrograde protein transport, ER to cytosol.
Identifier: GO:1904152
Synonyms: regulation of protein dislocation from ER; regulation of protein retrotranslocation from ER; regulation of retrograde protein transport, endoplasmic reticulum to cytosol
Parent terms: is a regulation of protein transport
Regulates: regulates retrograde protein transport, ER to cytosol
Aspect: biological process
Evidence codes: IMP mutant phenotype

Genes annotated directly (1):
- DFM1 (Dfm1p): involved in, IMP PMID:29351849
